Relations of Homo sapiens EFEMP1 in MSigDB transcription factor motif sets, through Pathway Commons

EFEMP1 has its expression controlled by ALX1; CEBPA; CEBPD; EN1; FOXC1; FOXF2; FOXJ2; FOXO1; FOXO4; FOXQ1; GATA3; HNF1A; HNF4A; NR2F2; PDX1; PITX2; POU6F1; PPARA; TCF3; TRAF4; ZEB1; ZHX2.